Organism: Mus musculus
Source: RegNetwork

Targets (10):
Hoxb8, Hoxd12, Tbpl1, Gtf2a1, Hoxa9, Cdx4, Six6, Emx1, Tbp, Hhex

Regulator: Gtf2a1l (general transcription factor IIA, 1-like)
